GO term: hemi-methylated DNA-binding
Species: Canis lupus familiaris
Database: Gene Ontology annotations
Description: Binding to double-stranded hemi-methylated DNA at replication foci (one strand methylated, while the other strand is unmethylated). Methylation of cytosine or adenine in DNA is an important mechanism for establishing stable heritable epigenetic marks.
Identifier: GO:0044729
Synonyms: double-stranded hemi-methylated DNA binding
Parent terms: is a double-stranded DNA binding
Aspect: molecular function
Evidence codes: IEA electronic annotation

Genes annotated directly (3):
- UHRF1 (ubiquitin like with PHD and ring finger domains 1): enables, IEA
- WT1 (WT1 transcription factor): enables, IEA
- EGR1 (early growth response 1): enables, IEA
